# intercellular transport

Organism: Dictyostelium discoideum
Source: Gene Ontology annotations
Aspect: biological process
Evidence codes: IEA electronic annotation

The movement of substances between cells.

Genes annotated directly (3):
- ap1s2 (sigma adaptin): involved in, IEA
- DDB_G0269502 (hypothetical protein): involved in, IEA
- vps32 (SNF7 family protein): involved in, IEA

Identifier: GO:0010496
Parent terms: is a transport
